Structure: vch1 neuron
Species: Drosophila melanogaster
Database: Alliance of Genome Resources curated wild-type expression
Description: Larval sensory neuron that innervates the monoscolopidial chordotonal organ vch1 of the ventral sensory cluster.
Identifier: FBbt:00002040
Parent terms: is a vch neuron
Child terms with annotated genes: abdominal vch1 neuron (4)

Genes expressed here (3):
- iav (inactive): (third instar larval stage, in situ reporter) PMID:24204935
- nompC (no mechanoreceptor potential C): (third instar larval stage, in situ reporter) PMID:24204935
- fd3F (forkhead domain 3F): (embryonic stage 13, RNA in situ) PMID:21283833; (embryonic stage 14, RNA in situ) PMID:21283833; 1 more

Further genes annotated to more specific terms (1):
Root
